negative regulation of muscle organ development
Drosophila melanogaster, Gene Ontology annotations

Any process that stops, prevents, or reduces the frequency, rate or extent of muscle development.

Identifier: GO:0048635
Synonyms: down regulation of muscle development; down-regulation of muscle development; downregulation of muscle development
Parent terms: is a regulation of muscle organ development; is a negative regulation of developmental process; is a negative regulation of multicellular organismal process
Regulates: negatively regulates muscle organ development
Child terms with annotated genes: negative regulation of striated muscle tissue development (1)
Aspect: biological process
Evidence codes: IMP mutant phenotype

Genes annotated directly (4):
- Him (Holes in muscle): involved in, IMP PMID:17702578
- mir-277 (mir-277 stem loop): involved in, IMP PMID:27805016
- mir-304 (mir-304 stem loop): involved in, IMP PMID:27805016
- Dad (Daughters against dpp): involved in, IMP PMID:19244280

Further genes annotated to more specific terms (1):
- Abd-B (Abdominal B)
